Organism: Caenorhabditis elegans
Source: WormEnrichr library Coexpression Predicted GO Molecular Function 2018
Set type: genes predicted for the term from their co-expression with genes already linked to it

Genes (105):
- mdh-1 (Malate dehydrogenase, cytoplasmic)
- mxl-3 (Protein mxl-3)
- anmt-2 (Nicotinamide N-methyltransferase)
- maoc-1 (MaoC-like domain-containing protein)
- cpt-2 (Calponin-homology (CH) domain-containing protein;Choline/carnitine acyltransferase domain-containing protein)
- R07E3.1 (Papain family cysteine protease;Pept_C1 domain-containing protein)
- acl-12 (Putative 1-acyl-sn-glycerol-3-phosphate acyltransferase acl-12)
- F56F10.1 (Putative serine protease F56F10.1)
- acox-1.6 (Acyl-coenzyme A oxidase)
- mecr-2 (Enoyl-)
- nhr-8 (Nuclear hormone receptor family member nhr-8)
- alh-4 (Aldehyde dehydrogenase)
- gta-1 (putative 4-aminobutyrate aminotransferase, mitochondrial)
- mpc-1 (putative mitochondrial pyruvate carrier 1)
- kmo-1 (Kynurenine 3-monooxygenase)
- hpd-1 (4-hydroxyphenylpyruvate dioxygenase)
- ctl-2 (Peroxisomal catalase 1)
- C26B9.5 (Serine protease K12H4.7)
- F25E2.3 (Acyl-CoA thioesterase II)
- C45E5.1 (Glycerol-3-phosphate phosphatase)
- cri-2 (Putative metalloproteinase inhibitor tag-225)
- ZK550.6 (putative phytanoyl-CoA dioxygenase)
- Y87G2A.2 (Acyl-coenzyme A thioesterase 8)
- gcst-1 (Aminomethyltransferase)
- best-14 (Bestrophin homolog 14)
- ceeh-1 (Epoxide hydrolase 1)
- tps-2 (Alpha,alpha-trehalose-phosphate synthase;Trehalose-6-phosphate phosphatase C-terminal domain-containing protein)
- R11F4.1 (putative glycerol kinase)
- cdd-1 (Cytidine deaminase)
- K05B2.4 (Acyl-coenzyme A thioesterase 1-like)
- acox-1.1 (Acyl-coenzyme A oxidase acox-1.1)
- T20B3.1 (Choline/carnitine acyltransferase domain-containing protein)
- ugt-13 (glucuronosyltransferase)
- alh-12 (Aldehyde dehydrogenase domain-containing protein)
- ugt-21 (UDP-glucuronosyltransferase)
- cest-12 (Carboxylesterase type B domain-containing protein)
- vem-1 (Protein vem-1)
- cal-2 (EF-hand domain-containing protein)
- gst-10 (Glutathione S-transferase P 10;glutathione transferase)
- cah-4 (Alpha-carbonic anhydrase domain-containing protein)
- B0228.7 (S-methyl-5'-thioadenosine phosphorylase)
- eppl-1 (Ethanolamine-phosphate phospho-lyase homolog 1)
- pyk-2 (Pyruvate kinase)
- exc-15 (NADP-dependent oxidoreductase domain-containing protein)
- zipt-2.1 (Zinc transporter ZIP3)
- ctl-1 (Catalase-2)
- acdh-10 (putative medium-chain specific acyl-CoA dehydrogenase 10, mitochondrial)
- dhrs-4 (Dehydrogenase/reductase SDR family member 4)
- ech-8 (Enoyl-CoA Hydratase)
- pnp-1 (Purine nucleoside phosphorylase)
- alh-5 (Aldehyde dehydrogenase)
- acl-7 (Phospholipid/glycerol acyltransferase domain-containing protein)
- apy-1 (Apyrase apy-1)
- gob-1 (Trehalose-phosphatase)
- pcp-1 (Putative serine protease pcp-1)
- R07E4.3 (Cytochrome b-c1 complex subunit 8)
- R09F10.1 (Papain family cysteine protease)
- swt-1 (Sugar transporter SWEET1)
- Y32F6B.1 (Solute carrier organic anion transporter family member)
- gpdh-2 (Glycerol-3-phosphate dehydrogenase;putative glycerol-3-phosphate dehydrogenase 2)
- pgp-3 (Multidrug resistance protein pgp-3)
- dlc-2 (putative dynein light chain 2, cytoplasmic)
- sek-4 (mitogen-activated protein kinase kinase)
- prx-6 (Peroxisomal ATPase PEX1)
- C17C3.1 (Acyl-coenzyme A thioesterase 8)
- gst-36 (putative glutathione S-transferase gst-36)
- hmit-1.3 (Proton myo-inositol cotransporter hmit-1.3)
- cex-2 (Calexcitin-2)
- ugt-48 (Putative UDP-glucuronosyltransferase ugt-48)
- ads-1 (Alkyldihydroxyacetonephosphate synthase)
- gst-42 (putative maleylacetoacetate isomerase)
- C46G7.1 (Ribonuclease kappa)
- Y7A5A.1 (Delta(24)-sterol reductase)
- pbo-5 (Proton-gated ion channel subunit pbo-5)
- ugt-51 (glucuronosyltransferase)
- gpa-17 (G Protein, Alpha subunit)
- got-1.2 (Aspartate aminotransferase, cytoplasmic)
- cyp-33C7 (CYtochrome P450 family)
- prx-5 (TPR_REGION domain-containing protein)
- ftn-2 (Ferritin)
- klo-1 (Glycoside hydrolase family 1 protein)
- daf-22 (Non-specific lipid-transfer protein-like 2)
- slc-36.2 (Amino acid transporter transmembrane domain-containing protein)
- F09E5.3 (Putative deoxyribose-phosphate aldolase)
- ugt-5 (Glucuronosyltransferase;UDP-glucuronosyltransferase)
- fut-1 (Alpha-(1,3)-fucosyltransferase fut-1)
- qdpr-1 (Dihydropteridine reductase)
- pfn-3 (Profilin-3)
- cest-26 (Carboxylic ester hydrolase)
- mak-1 (MAP kinase-activated protein kinase mak-1)
- inx-15 (Innexin)
- cpt-5 (Choline/carnitine acyltransferase domain-containing protein)
- gpa-12 (Guanine nucleotide-binding protein alpha-12 subunit)
- ceeh-2 (Epoxide hydrolase 2)
- asg-2 (putative ATP synthase subunit g 2, mitochondrial)
- zmp-3 (Matrix metalloproteinase-C)
- D2021.4 (Acyl-CoA thioesterase-like C-terminal domain-containing protein;HotDog ACOT-type domain-containing protein)
- acox-3 (Acyl-coenzyme A oxidase acox-3)
- dhs-3 (Protein dhs-3)
- Y105C5A.24 (Protein kinase domain-containing protein)
- abhd-3.1 (AB hydrolase-1 domain-containing protein)
- nlp-40 (Peptide P4)
- cdf-2 (Cation efflux protein cytoplasmic domain-containing protein)
- gcp-2.1 (Glutamate carboxypeptidase 2 homolog)
- sgk-1 (Serine/threonine-protein kinase sgk-1)

Gene set: CoA hydrolase activity (GO:0016289)
